Organism: Homo sapiens
Source: Human Reference Atlas ASCT+B tables
Organ: lung

Gene markers (10):
- CD163 (CD163 molecule)
- PTPRC (protein tyrosine phosphatase receptor type C)
- CD53 (CD53 molecule)
- MARCO (macrophage receptor with collagenous structure)
- SIGLEC1 (sialic acid binding Ig like lectin 1)
- MRC1 (mannose receptor C-type 1)
- FABP4 (fatty acid binding protein 4)
- CYP27A1 (cytochrome P450 family 27 subfamily A member 1)
- PPARG (peroxisome proliferator activated receptor gamma)
- CORO1A (coronin 1A)

Protein markers (4):
CD68 MARCO PTPRC SIGLEC1

Cell type: alveolar macrophage, lung
Located in: immune system of respiratory tract
